Disease: Pulmonary Surfactant Metabolism Dysfunction 4
Species: Rattus norvegicus
Database: Rat Genome Database disease ontology annotations
Identifier: DOID:9005853
Synonyms: congenital pulmonary alveolar proteinosis 4; CSF2RA Deficiency; CSF2RA-RELATED CONDITION; PAP due to CSF2RA Deficiency; SMDP4
Parent terms: is a X-linked monogenic disease; is a Congenital Pulmonary Alveolar Proteinosis
Evidence codes: ISO sequence orthology

Genes annotated directly (1):
- Csf2ra (colony stimulating factor 2 receptor subunit alpha): ISO from CTD; ISO from OMIM; ISO from ClinVar PMID:16199547
